Organism: Homo sapiens
Source: Alliance of Genome Resources disease annotations
Evidence codes: IAGP association of genotype and phenotype

Associated genes (1):
- FCGR2A (Fc gamma receptor IIa): implicated, IAGP PMID:8648541

Disease: haemophilus meningitis
A bacterial meningitis that has material basis in Haemophilus influenzae infection.
Identifier: DOID:0080179
Synonyms: Haemophilus influenzae meningitis; Haemophilus influenzae meningitis type B; Haemophilus parainfluenzae Meningitis; Hemophilus influenzae Meningitis Type B; Hemophilus Meningitis; HiB Meninigitis
Parent terms: is a Haemophilus Infections; is a bacterial meningitis
